# centrosome cycle

Organism: Gallus gallus
Source: Gene Ontology annotations
Aspect: biological process
Evidence codes: IBA biological aspect of ancestor; IEA electronic annotation; ISS sequence or structural similarity

The cell cycle process in which centrosome duplication and separation takes place. The centrosome cycle can operate with a considerable degree of independence from other processes of the cell cycle.

Genes annotated directly (2):
- HAUS2 (HAUS augmin like complex subunit 2): involved in, IEA; IBA
- NPM1 (nucleophosmin): involved in, ISS

Genes annotated directly: involved in, IBA (5):
NEK2, PDE4DIP, KIAA1614, A0A8V0Y2Y9, CEP192

Genes annotated directly: involved in, IEA (14):
- BBS4 (Bardet-Biedl syndrome 4)
- HAUS3 (HAUS augmin-like complex, subunit 3)
- AURKB (aurora kinase B)
- SSX2IP (SSX family member 2 interacting protein)
- SDCCAG8 (serologically defined colon cancer antigen 8)
- PCM1 (pericentriolar material 1)
- UVRAG (UV radiation resistance associated)
- PLK1 (polo like kinase 1)
- CDK5RAP2 (CDK5 regulatory subunit associated protein 2)
- NUP62CL (nucleoporin 62 C-terminal like)
- CEP44 (centrosomal protein 44)
- XRCC2 (X-ray repair cross complementing 2)
- HAUS6 (HAUS augmin like complex subunit 6)
- A0A8V0ZSH6

Genes annotated directly: involved in, IBA; IEA (4):
- CROCC (ciliary rootlet coiled-coil, rootletin)
- HAUS1 (HAUS augmin like complex subunit 1)
- HAUS8 (HAUS augmin like complex subunit 8)
- PARD6A (par-6 partitioning defective 6 homolog alpha (C. elegans))

Further genes annotated to more specific terms (32):
- USP33 (ubiquitin specific peptidase 33)
- SGO1 (shugoshin 1)
- CEP135 (centrosomal protein 135)
- CCDC102B (coiled-coil domain containing 102B)
- TCP10 (t-complex 10)
- RTTN (rotatin)
- CEP250 (centrosomal protein 250)
- BRCA2 (BRCA2, DNA repair associated)
- CETN4 (centrin 4)
- NIN (ninein)
- CNTLN (centlein, centrosomal protein)
- PLK4 (polo like kinase 4)
- CCDC57 (coiled-coil domain containing 57)
- CEP63 (centrosomal protein 63)
- CEP152 (centrosomal protein 152)
- CEP85 (centrosomal protein 85)
- CCP110 (centriolar coiled-coil protein 110)
- POC1B (POC1 centriolar protein B)
- KIAA0753 (KIAA0753)
- SASS6 (SAS-6 centriolar assembly protein)
- DEUP1 (deuterosome assembly protein 1)
- CETN2 (centrin 2)
- WDR90 (WD repeat domain 90)
- CTNNB1 (catenin beta 1)
- NDE1 (nudE neurodevelopment protein 1)
- ROCK2 (Rho associated coiled-coil containing protein kinase 2)
- C2CD3 (C2 domain containing 3 centriole elongation regulator)
- CDK2 (cyclin dependent kinase 2)
- ARHGEF10 (Rho guanine nucleotide exchange factor 10)
- NDEL1 (nudE neurodevelopment protein 1 like 1)
- CENPJ (centromere protein J)
- CHORDC1 (cysteine and histidine rich domain containing 1)

Identifier: GO:0007098
Synonyms: centrosome organisation; centrosome organization
Parent terms: is a cell cycle process; is a microtubule organizing center organization
Child terms with annotated genes: centriole-centriole cohesion (9); regulation of centriole-centriole cohesion (3); centrosome duplication (28); centrosome separation (5)
